GO term: 3',5'-cGMP-stimulated cyclic-nucleotide phosphodiesterase activity
Species: Mus musculus
Database: Gene Ontology annotations
Description: Catalysis of the reaction: nucleoside 3',5'-cyclic phosphate + H2O = nucleoside 5'-phosphate; catalytic activity is increased in the presence of cGMP.
Identifier: GO:0004118
Parent terms: is a 3',5'-cyclic-nucleotide phosphodiesterase activity
Aspect: molecular function
Evidence codes: IBA biological aspect of ancestor; IDA direct assay; IEA electronic annotation; ISO sequence orthology; ISS sequence or structural similarity

Genes annotated directly (3):
- Pde10a (phosphodiesterase 10A): enables, ISS; IBA; IEA; ISO
- Pde11a (phosphodiesterase 11A): enables, ISS; IBA; IEA; ISO
- Pde2a (phosphodiesterase 2A, cGMP-stimulated): enables, IDA PMID:15210692; IBA; ISO
